Organism: Rattus norvegicus
Source: Gene Ontology annotations
Aspect: biological process
Evidence codes: ISO sequence orthology

Genes annotated directly (2):
- Hcfc1 (host cell factor C1): involved in, ISO
- Jun (Jun proto-oncogene, AP-1 transcription factor subunit): involved in, ISO

GO term: release from viral latency
The process by which a virus begins to replicate following a latency replication decision (switch).
Identifier: GO:0019046
Parent terms: is a viral process; part of latent virus replication
